Organism: Caenorhabditis elegans
Source: WormBase anatomy annotations

Genes expressed here (4):
- lin-17 (Frizzled-4): WBPaper00027345
- lin-39 (Homeobox protein lin-39): WBPaper00001767
- mab-5 (Homeobox protein mab-5): WBPaper00001798
- ref-2 (Zinc finger transcription factor ref-2): WBPaper00005355

Structure: P8.p male
Identifier: WBbt:0008132
Parent terms: is a P8.p; is a hyp7 precursor cell
